THBS3 (Homo sapiens): relations recorded in curated interaction databases

THBS3 interacts with APBB1 (IntAct/BioGRID) [PMID 26186194, 28514442, 33961781]; ARHGEF1 (IntAct/BioGRID) [PMID 26186194, 28514442, 33961781]; ASCC3 (IntAct/BioGRID) [PMID 26186194, 28514442, 33961781]; BBS2 (BioGRID) [PMID 26186194]; BBS7 (BioGRID) [PMID 26186194]; BDH1 (BioGRID) [PMID 26186194]; BLVRA (IntAct/BioGRID) [PMID 26186194, 28514442, 33961781]; BORA (BioGRID) [PMID 33961781]; C5orf34 (IntAct/BioGRID) [PMID 26186194, 28514442, 33961781]; CALR (IntAct) [PMID 32814053]; CCT2 (IntAct/BioGRID) [PMID 28514442]; CCT7 (BioGRID) [PMID 26186194]; CCZ1 (BioGRID) [PMID 26186194, 28514442, 33961781]; CCZ1B (IntAct/BioGRID) [PMID 26186194, 28514442, 33961781]; CORO7 (IntAct/BioGRID) [PMID 26186194, 28514442, 33961781]; CPS1 (BioGRID) [PMID 26186194]; CWF19L1 (BioGRID) [PMID 26186194, 33961781]; DDX11 (IntAct/BioGRID) [PMID 26186194, 28514442, 33961781]; DIP2A (IntAct/BioGRID) [PMID 26186194, 28514442, 33961781]; DLST (IntAct) [PMID 32814053]; DNAJA3 (IntAct/BioGRID) [PMID 28514442]; DNM3 (BioGRID) [PMID 26186194]; FANCB (IntAct/BioGRID) [PMID 26186194, 28514442, 33961781]; FDXR (IntAct/BioGRID) [PMID 26186194, 28514442, 33961781]; GTPBP6 (BioGRID) [PMID 26186194, 33961781].
THBS3 interacts with H4C1 (BIND) [PMID 15765097]; H4C11 (BIND) [PMID 15765097]; H4C12 (BIND) [PMID 15765097]; H4C13 (BIND) [PMID 15765097]; H4C14 (BIND) [PMID 15765097]; H4C15 (BIND) [PMID 15765097]; H4C16 (BIND) [PMID 15765097]; H4C2 (BIND) [PMID 15765097]; H4C3 (BIND) [PMID 15765097]; H4C4 (BIND) [PMID 15765097]; H4C5 (BIND) [PMID 15765097]; H4C6 (BIND) [PMID 15765097]; H4C8 (BIND) [PMID 15765097]; H4C9 (BIND) [PMID 15765097]; HASPIN (IntAct/BioGRID) [PMID 28514442, 33961781]; HPS3 (BioGRID) [PMID 26186194]; HSPD1 (IntAct/BioGRID) [PMID 26186194, 28514442]; INTS11 (BioGRID) [PMID 26186194]; IQSEC2 (IntAct/BioGRID) [PMID 26186194, 28514442, 33961781]; LRWD1 (BioGRID) [PMID 26186194]; MAP3K7 (IntAct/BioGRID) [PMID 28514442]; MCM9 (IntAct/BioGRID) [PMID 26186194, 28514442, 33961781]; METTL13 (BioGRID) [PMID 26186194]; MKS1 (IntAct/BioGRID) [PMID 26186194, 28514442, 33961781]; MTO1 (IntAct/BioGRID) [PMID 26186194, 28514442, 33961781].
THBS3 interacts with MTPAP (IntAct/BioGRID) [PMID 26186194, 28514442, 33961781]; NDUFA3 (BioGRID) [PMID 26186194]; NEK7 (IntAct) [PMID 32814053]; NOL11 (BioGRID) [PMID 26186194]; NSUN2 (BioGRID) [PMID 26186194]; PC (BioGRID) [PMID 26186194]; PCCA (BioGRID) [PMID 26186194]; PDE7A (IntAct/BioGRID) [PMID 26186194, 28514442, 33961781]; PEX1 (BioGRID) [PMID 26186194]; PEX6 (IntAct/BioGRID) [PMID 26186194, 28514442, 33961781]; PIK3C2A (BioGRID) [PMID 26186194]; PKN2 (BioGRID) [PMID 26186194]; PLD2 (BioGRID) [PMID 26186194]; PPOX (BioGRID) [PMID 26186194]; RAD21 (IntAct/BioGRID) [PMID 26186194, 28514442, 33961781]; RAD51C (BioGRID) [PMID 26186194]; RFC1 (IntAct/BioGRID) [PMID 26186194, 28514442]; RIC8B (BioGRID) [PMID 26186194]; RIPK4 (IntAct/BioGRID) [PMID 26186194, 28514442]; RPL23 (IntAct/BioGRID) [PMID 26186194, 28514442, 33961781]; RTEL1 (BioGRID) [PMID 26186194]; SH3BP4 (IntAct/BioGRID) [PMID 26186194, 28514442, 33961781]; SLC25A6 (IntAct/BioGRID) [PMID 28514442]; SMG8 (IntAct/BioGRID) [PMID 26186194, 28514442, 33961781]; TBC1D2B (BioGRID) [PMID 26186194].
THBS3 interacts with TGOLN2 (BioGRID) [PMID 35696571]; THBS1 (IntAct/BioGRID) [PMID 26186194, 28514442, 33961781]; THBS2 (HPRD) [PMID 1459996]; THBS4 (IntAct/BioGRID) [PMID 26186194, 28514442, 33961781]; TIGD5 (IntAct/BioGRID) [PMID 26186194, 28514442, 33961781]; TOP2A (IntAct/BioGRID) [PMID 26186194, 28514442, 33961781]; TRMT44 (BioGRID) [PMID 26186194, 33961781]; TRO (IntAct/BioGRID) [PMID 26186194, 28514442, 33961781]; TTLL5 (BioGRID) [PMID 26186194]; TUBA1A (IntAct/BioGRID) [PMID 26186194, 28514442]; TUBA4A (IntAct/BioGRID) [PMID 26186194, 28514442, 33961781]; TUBB3 (IntAct/BioGRID) [PMID 26186194, 28514442]; TUBB8 (IntAct/BioGRID) [PMID 26186194, 28514442, 33961781]; UTP4 (BioGRID) [PMID 26186194].